microRNA set: GO0071778 winac complex
Species: Homo sapiens
Database: miEAA, miRWalk GO mature

microRNAs (31):
hsa-let-7a-5p, hsa-let-7b-5p, hsa-let-7c-5p, hsa-let-7e-5p, hsa-let-7f-5p, hsa-miR-1-3p, hsa-miR-100-5p, hsa-miR-124-3p, hsa-miR-155-5p, hsa-miR-16-5p, hsa-miR-186-5p, hsa-miR-192-5p, hsa-miR-193b-3p, hsa-miR-199a-3p, hsa-miR-199a-5p, hsa-miR-19b-3p, hsa-miR-21-5p, hsa-miR-215-5p, hsa-miR-222-3p, hsa-miR-26b-5p, hsa-miR-29b-3p, hsa-miR-30a-5p, hsa-miR-30b-5p, hsa-miR-342-5p, hsa-miR-34a-5p,
hsa-miR-423-3p, hsa-miR-505-5p, hsa-miR-590-3p, hsa-miR-615-3p, hsa-miR-92a-3p, hsa-miR-98-5p
